Gene list: Chronic Leukemia (Category)
Species: Homo sapiens
Database: Harmonizome dataset DisGeNET Gene-Disease Associations
Link: https://www.disgenet.org/browser/0/1/0/C1279296
Set type: disease
Association: gene-disease associations curated from genetic association studies
Measurement: genetic association by data aggregation from genome-wide association and other genetic association studies

Genes (30):
- ABCB1 (ATP binding cassette subfamily B member 1)
- ABCB4 (ATP binding cassette subfamily B member 4)
- ABL1 (ABL proto-oncogene 1, non-receptor tyrosine kinase)
- ATM (ATM serine/threonine kinase)
- BCR (BCR activator of RhoGEF and GTPase)
- CDKN2A (cyclin dependent kinase inhibitor 2A)
- DLL1 (delta like canonical Notch ligand 1)
- ETV6 (ETS variant transcription factor 6)
- GORASP1 (golgi reassembly stacking protein 1)
- HMMR (hyaluronan mediated motility receptor)
- IL10 (interleukin 10)
- IRF5 (interferon regulatory factor 5)
- JAK2 (Janus kinase 2)
- MYC (MYC proto-oncogene, bHLH transcription factor)
- NR0B2 (nuclear receptor subfamily 0 group B member 2)
- PRAME (PRAME nuclear receptor transcriptional regulator)
- PSMB6 (proteasome 20S subunit beta 6)
- PTK2B (protein tyrosine kinase 2 beta)
- PTPN6 (protein tyrosine phosphatase non-receptor type 6)
- RELA (RELA proto-oncogene, NF-kB subunit)
- SYT1 (synaptotagmin 1)
- TBC1D9 (TBC1 domain family member 9)
- TCL1A (TCL1 family AKT coactivator A)
- TCL1B (TCL1 family AKT coactivator B)
- TNF (tumor necrosis factor)
- TNR (tenascin R)
- WAS (WASP actin nucleation promoting factor)
- WIPF1 (WAS/WASL interacting protein family member 1)
- WNK1 (WNK lysine deficient protein kinase 1)
- YY1 (YY1 transcription factor)
